GOLPH3
Homo sapiens, miEAA, NPInter mature

microRNAs (64):
hsa-miR-922, hsa-miR-3163, hsa-miR-2278, hsa-miR-150-3p, hsa-miR-212-3p, hsa-miR-548c-3p, hsa-miR-448, hsa-miR-1236-3p, hsa-miR-548d-3p, hsa-miR-4298, hsa-miR-144-3p, hsa-miR-581, hsa-miR-10a-3p, hsa-miR-3122, hsa-miR-101-3p, hsa-miR-877-3p, hsa-miR-296-3p, hsa-miR-4314, hsa-miR-132-3p, hsa-miR-3182, hsa-miR-513b-5p, hsa-miR-1205, hsa-miR-3149, hsa-miR-340-3p, hsa-miR-2054,
hsa-miR-424-3p, hsa-miR-3138, hsa-miR-509-3p, hsa-miR-643, hsa-miR-323b-3p, hsa-miR-330-3p, hsa-miR-297, hsa-miR-376a-3p, hsa-miR-2116-3p, hsa-miR-548n, hsa-miR-556-3p, hsa-miR-219a-2-3p, hsa-miR-524-3p, hsa-miR-16-2-3p, hsa-miR-410-3p, hsa-miR-3117-3p, hsa-miR-376b-3p, hsa-miR-1324, hsa-miR-568, hsa-miR-577, hsa-miR-513a-3p, hsa-miR-518c-3p, hsa-miR-494-3p, hsa-miR-548x-3p, hsa-miR-508-3p,
hsa-miR-376c-3p, hsa-miR-186-3p, hsa-miR-320b, hsa-miR-1283, hsa-miR-570-3p, hsa-miR-520d-3p, hsa-miR-32-3p, hsa-miR-326, hsa-miR-4315, hsa-miR-545-3p, hsa-miR-27b-3p, hsa-miR-129-1-3p, hsa-miR-4282, hsa-miR-16-1-3p
